Organism: Mus musculus
Source: TransmiR v3, literature

Regulated microRNAs, direction not stated (1):
- mmu-mir-223: PMID 22937006

Transcription factor: Il1b (interleukin 1 beta)
